Organism: Homo sapiens
Source: miEAA, GO Annotations indirect mature

microRNAs (159):
hsa-miR-6778-3p, hsa-miR-346, hsa-miR-5011-5p, hsa-miR-4472, hsa-miR-373-3p, hsa-miR-4649-3p, hsa-miR-1972, hsa-miR-1304-5p, hsa-miR-7160-5p, hsa-miR-190a-3p, hsa-miR-6882-3p, hsa-miR-124-3p, hsa-miR-4525, hsa-miR-5010-5p, hsa-miR-520a-3p, hsa-miR-1908-5p, hsa-miR-670-5p, hsa-miR-218-5p, hsa-miR-6846-5p, hsa-miR-4731-5p, hsa-miR-6507-5p, hsa-miR-30a-5p, hsa-miR-4308, hsa-miR-486-5p, hsa-miR-9-5p,
hsa-miR-1275, hsa-miR-873-5p, hsa-miR-29c-3p, hsa-miR-1915-3p, hsa-miR-374a-5p, hsa-miR-523-3p, hsa-miR-4312, hsa-miR-1827, hsa-miR-1909-5p, hsa-miR-221-5p, hsa-miR-6836-3p, hsa-miR-92a-3p, hsa-miR-302a-3p, hsa-miR-5589-5p, hsa-miR-302e, hsa-miR-15a-3p, hsa-miR-548an, hsa-miR-5001-3p, hsa-miR-615-3p, hsa-miR-505-3p, hsa-miR-6768-3p, hsa-miR-2114-5p, hsa-miR-660-3p, hsa-miR-1258, hsa-miR-637,
hsa-miR-665, hsa-miR-198, hsa-miR-4668-5p, hsa-miR-128-3p, hsa-miR-4685-5p, hsa-miR-4484, hsa-miR-4454, hsa-miR-6853-5p, hsa-miR-18a-3p, hsa-miR-505-5p, hsa-miR-4438, hsa-miR-619-5p, hsa-miR-1-3p, hsa-miR-6787-5p, hsa-miR-302d-3p, hsa-miR-4726-3p, hsa-miR-302b-3p, hsa-miR-3925-3p, hsa-miR-7111-5p, hsa-miR-520d-3p, hsa-miR-372-3p, hsa-miR-874-5p, hsa-miR-663a, hsa-miR-6840-3p, hsa-miR-23c,
hsa-miR-4747-3p, hsa-miR-8073, hsa-miR-6777-5p, hsa-miR-4709-3p, hsa-miR-520e-3p, hsa-miR-130a-5p, hsa-miR-767-5p, hsa-miR-92b-3p, hsa-miR-4706, hsa-miR-520b-3p, hsa-miR-3180, hsa-miR-101-3p, hsa-miR-192-5p, hsa-miR-1248, hsa-miR-6816-5p, hsa-miR-3148, hsa-miR-1277-5p, hsa-miR-6791-3p, hsa-miR-6506-5p, hsa-miR-149-5p, hsa-miR-4665-5p, hsa-miR-449a, hsa-miR-1237-5p, hsa-miR-744-5p, hsa-miR-4512,
hsa-miR-6870-5p, hsa-miR-5698, hsa-miR-3135b, hsa-miR-6791-5p, hsa-miR-6825-5p, hsa-miR-6764-5p, hsa-miR-4723-5p, hsa-miR-6889-5p, hsa-miR-1287-5p, hsa-miR-29a-3p, hsa-miR-30d-5p, hsa-miR-519c-3p, hsa-miR-3937, hsa-miR-4488, hsa-miR-519b-3p, hsa-miR-3196, hsa-miR-3918, hsa-miR-6837-5p, hsa-miR-125b-5p, hsa-miR-4673, hsa-miR-520c-3p, hsa-miR-6125, hsa-miR-133a-3p, hsa-miR-766-3p, hsa-miR-302c-3p,
hsa-miR-3180-3p, hsa-miR-215-5p, hsa-miR-1295a, hsa-miR-6852-5p, hsa-miR-4707-3p, hsa-miR-6863, hsa-miR-4447, hsa-miR-335-5p, hsa-miR-6829-3p, hsa-miR-369-3p, hsa-miR-4645-5p, hsa-miR-5692c, hsa-miR-23b-3p, hsa-miR-512-3p, hsa-miR-5704, hsa-miR-5699-5p, hsa-miR-6765-5p, hsa-miR-6848-5p, hsa-miR-374b-5p, hsa-miR-4292, hsa-miR-410-3p, hsa-miR-219b-5p, hsa-miR-625-5p, hsa-miR-4781-5p, hsa-miR-29b-3p,
hsa-miR-4697-5p, hsa-miR-3621, hsa-miR-3613-3p, hsa-miR-4533, hsa-miR-6128, hsa-miR-5692b, hsa-miR-23a-3p, hsa-miR-4749-5p, hsa-miR-519a-3p

microRNA set: microfibril (GO:0001527)
